tRNA-dihydrouridine20a synthase activity
Schizosaccharomyces pombe, Gene Ontology annotations

Catalysis of the reaction: a 5,6-dihydrouracil20a in tRNA + NAD(P) = H+ + a uracil20a in tRNA + NAD(P)H.

Identifier: GO:0102266
Parent terms: is a tRNA dihydrouridine synthase activity
Aspect: molecular function
Evidence codes: EXP inferred from experiment; IEA electronic annotation; ISS sequence or structural similarity

Genes annotated directly (1):
- dus4 (tRNA dihydrouridine synthase Dus4): enables, EXP (part of tRNA dihydrouridine synthesis) PMID:34798057; IEA; ISS
